Organism: Homo sapiens
Source: Enrichr library PFOCR Pathways 2023
Set type: genes read from a pathway figure of a published paper
Resource: https://pfocr.wikipathways.org/

Genes (9):
- SMURF2 (SMAD specific E3 ubiquitin protein ligase 2)
- SMURF1 (SMAD specific E3 ubiquitin protein ligase 1)
- RUNX2 (RUNX family transcription factor 2)
- SMAD6 (SMAD family member 6)
- SMAD7 (SMAD family member 7)
- SMAD5 (SMAD family member 5)
- SMAD3 (SMAD family member 3)
- SMAD2 (SMAD family member 2)
- SMAD1 (SMAD family member 1)

Gene set: PMC2875624 F1
Study: PMC2875624
